GO term: dUMP catabolic process
Species: Bos taurus
Database: Gene Ontology annotations
Description: The chemical reactions and pathways resulting in the breakdown of dUMP, deoxyuridine (5'-)monophosphate.
Identifier: GO:0046079
Synonyms: dUMP breakdown; dUMP catabolism; dUMP degradation
Parent terms: is a pyrimidine deoxyribonucleoside monophosphate catabolic process; is a pyrimidine deoxyribonucleotide catabolic process; is a dUMP metabolic process
Aspect: biological process
Evidence codes: IEA electronic annotation

Genes annotated directly (3):
- DPYD (dihydropyrimidine dehydrogenase): involved in, IEA
- UPB1 (beta-ureidopropionase 1): involved in, IEA
- UPP2 (uridine phosphorylase 2): involved in, IEA
